Organism: Xenopus tropicalis
Source: Gene Ontology annotations
Aspect: molecular function
Evidence codes: IBA biological aspect of ancestor; IEA electronic annotation

Genes annotated directly (2):
- thtpa (thiamine triphosphatase): enables, IEA; IBA
- jhc1 (just the head of cilia 1): enables, IEA

GO term: thiamine triphosphate phosphatase activity
Catalysis of the reaction: H2O + thiamine triphosphate = thiamine diphosphate + H+ + phosphate.
Identifier: GO:0050333
Parent terms: is a pyrophosphatase activity
